nuclear migration by microtubule mediated pushing forces
Aspergillus nidulans FGSC A4, Gene Ontology annotations

The directed movement of the nucleus by pushing forces exerted by polymerization of backward-extending microtubules.

Identifier: GO:0098863
Parent terms: is a nuclear migration; is a microtubule polymerization based movement; is a microtubule-based transport
Aspect: biological process
Evidence codes: IBA biological aspect of ancestor; IEA electronic annotation

Genes annotated directly (1):
- ANIA_05873 (protein gcpB): involved in, IEA

Genes annotated directly: involved in, IBA (4):
ANIA_05082, ANIA_10627, tubA, tubB
